TIGD7 (tigger transposable element derived 7)
Homo sapiens, ChEA3 tissue library, pancreas

Content: genes co-expressed with the factor in samples of this tissue

Co-expressed genes (300):
PDE6C, XX-CR54.1, HARBI1, C16orf46, CDC73, RP11-697E2.12, RP11-369J21.13, ABRAXAS2, RHCE, EEF1B2P1, ZNF962P, RP11-212D19.4, EFCAB7, CIMAP1C, GTF2B, DNAAF6, BUD13, DNASE2B, ZNF501, PHB1P20, UBE2D1, PKD2L1, CENPBD1P, MANSC4, RP11-179H18.5,
RP11-278C7.1, ABCB7, ZNF705A, CTC-359D24.3, ROM1, ZNF833P, CLEC12B, RP11-673D15.8, JHY, RPL35AP3, ZSCAN32, PPP2R3C, RPS26P13, PRPF18, FGFR1OP2, RP4-657E11.10, SNHG28, RPL13AP23, STN1, NRBF2, MS4A15, RP11-517B11.6, TGDS, GEMIN8P4, CDADC1,
AC004754.3, MIPEPP3, DDX20, RBMXL1, ZBTB8OSP2, RP11-295P9.2, RP1-313L4.4, LRIF1, KRT18P59, TTC4, ALKBH3, MEIG1, RPL7P42, MYOZ1, CTD-2349P21.1, WDCP, ZNF485, RPL23AP91, SPESP1, PIH1D2, RP11-626K17.5, HMGB3P6, ALKBH1, PALB2, CHRNB3,
SMCO3, RPL29P11, DUX4L9, CTC-428G20.1, TP53TG3D, GGTA2P, RPL17P1, SMNDC1, JRKL, ATF1, RP11-529A4.7, CD83, C10orf95, EEF2KMT, RPL22, SPATA45, CICP12, CFAP206, NUFIP1, ZNF879, RPA2, DUX4L27, ZC2HC1C, RP11-325P15.2, RRN3,
NARS2, AC020983.5, OR7A5, DPY19L2P4, RPSAP6, ARL14EP, AC068522.4, FAM24B, C10orf88, RP11-574M7.1, HERC2P7, HMGB3P22, CFAP20, RP11-411B6.6, RANP8, TRIM51FP, SRP68P3, OBI1, TBCE, MZT1, USP26, CUTC, RP11-321E2.7, ST3GAL3, RPL36AP45,
HENMT1, SPMIP11, ACADM, RP11-111F5.2, DNAJC8, RP11-503I22.2, TSEN15, AC068044.1, NUDT15, TTC41P, MYOT, ZNF597, AASDHPPT, PTMAP4, EEF1AKMT2, ADO, HMSD, MRPS35, SBDSP1, RP1-128M12.3, GTF2E1, ZNF174, RPL7AP6, DCUN1D1, MISO1,
LRRC70, RPL30P11, KICS2, SNW1, VEGFD, FBXO36P1, AC133551.1, DBR1, RP3-461F17.1, TCEA1, RP11-360D2.2, INCA1, RP4-756H11.5, AL138479.3, ZKSCAN4, CTD-2060C23.1, OR6R2P, CTD-2313N18.7, TOB2P1, ALG6, ZNF565, C11orf65, ERI2, OSTCP1, NRL,
RP11-321E2.8, HMGB1P16, LRRC37A7P, GIMAP3P, EIF2B1, MEIOB, STK33P1, LRRN3, MISFA, NEDD1, RP11-18O15.1, ACOT4, ANKRD49, ZNF550, IFTAP, ZSCAN12, TRBV4-2, RP11-488C13.1, FTH1P21, ZMYND12, ALG8, CDIPTOSP, PTGES3, AL138706.1, ZNF14,
TAS2R64P, DRC10, TDRKH, TMEM9B, C2orf69P1, RPL35AP30, KTI12, RPL14P3, TPT1P5, RP11-895M11.2, ARSK, BCAS2, LL22NC03-75A1.9, PAXBP1P1, RAG1, RP11-453E17.3, KCTD9P1, CBY3, RP1-85D24.3, MMP20, LUZP4P1, CTBS, RPF1, FPGT, GTF2A1,
GPR19, RP11-480N24.4, TRAJ24, NKAIN1, VCPKMT, NLRP14, RPL12P5, LIPJ, CNIH1, DCUN1D5, RP11-2A1.1, USP1, ACTR6, IGHD3-9, TAF1B, RP11-173M1.5, ALKBH8, RP11-586E1.1, RP11-73B8.3, VRK1, CYRIB, TRIT1, TRDJ2, ZNF77, AC087392.1,
TSHB, IGLV3-13, OR5T3, RP11-350E12.6, ZFAND6, GARIN6, TMEM126B, FXR1, C2orf42, RP11-318G8.2, ADK, UCHL5, REXO1L12P, ZNF354A, RP11-401N16.2, UOX, RP11-517A5.6, TIGD3, RPL5P16, AC015922.7, RNF2, RP11-462D18.2, RP11-20O24.4, VDAC2, STARD3NL,
MAP2K5, TFAM, WASHC2EP, KLHL12, POT1, RPUSD2, ANKMY2, CRIPTOP1, CTC-429C10.7, MAGEB18, TENT4B, C1orf74, DNAJA2, ZNF32, DDX4, TRUB1, RP11-5P18.3, TRIM60, RPL12P11, NBEAP3, DDX50, AC022153.1, RP4-612B18.1, ZNF691, HIGD1AP8
